# tubulin binding

Organism: Candidozyma auris
Source: Gene Ontology annotations
Aspect: molecular function
Evidence codes: IEA electronic annotation

Binding to monomeric or multimeric forms of tubulin, including microtubules.

Genes annotated directly (1):
- B9J08_002403: enables, IEA

Further genes annotated to more specific terms (14):
- B9J08_002623
- B9J08_004970
- B9J08_004613
- B9J08_003387
- B9J08_004258
- B9J08_000970
- CJI97_003462
- B9J08_000811
- B9J08_003828
- B9J08_003988
- B9J08_002999
- CJI97_002199
- B9J08_000317
- B9J08_000155

Identifier: GO:0015631
Parent terms: is a cytoskeletal protein binding
Child terms with annotated genes: microtubule binding (14); beta-tubulin binding (1)
